microRNA set: Endothelin Pathways
Species: Homo sapiens
Database: miEAA, miRPathDB WikiPathways mature

microRNAs (22):
hsa-miR-200c-3p, hsa-miR-1268a, hsa-miR-199a-3p, hsa-miR-203a-3p, hsa-miR-1279, hsa-miR-6765-5p, hsa-miR-6085, hsa-miR-6813-5p, hsa-miR-3157-3p, hsa-miR-5590-3p, hsa-miR-196b-5p, hsa-miR-19a-3p, hsa-miR-494-3p, hsa-miR-4280, hsa-miR-1268b, hsa-miR-6786-3p, hsa-miR-5094, hsa-miR-585-3p, hsa-miR-9-3p, hsa-miR-142-5p, hsa-miR-943, hsa-miR-18a-5p
